Gene set: IQCF1
Species: Homo sapiens
Database: Enrichr library BioPlex 2017
Set type: proteins that physically interact with the named protein or belong to its complex
Resource: http://bioplex.hms.harvard.edu/

Genes (30):
AP3M2 ARHGAP5 BPGM C5orf34 DIS3 EHD4 EIF2AK2 GTPBP2 HEATR6 INTS14 LOC81691 LRRC40 MCM8 MOCOS MTR PACS1 PAXX PRTFDC1 RPTOR SERPINB1 SIRAL1 SLC10A7 TASOR TBC1D4 TKFC
TTF2 TUBB3 TUBB8 WDR37 ZWILCH
